Organism: Pseudomonas aeruginosa PAO1
Source: Gene Ontology annotations
Aspect: biological process
Evidence codes: IEA electronic annotation

Genes annotated directly (2):
- glyQ (glycine--tRNA ligase subunit alpha): involved in, IEA
- glyS (glycine--tRNA ligase subunit beta): involved in, IEA

GO term: glycyl-tRNA aminoacylation
The process of coupling glycine to glycyl-tRNA, catalyzed by glycyl-tRNA synthetase. The glycyll-tRNA synthetase is a class-II synthetase. The activated amino acid is transferred to the 3'-OH group of a glycine-accepting tRNA.
Identifier: GO:0006426
Parent terms: is a tRNA aminoacylation for protein translation
